microRNA: gga-miR-6544-5p
Species: Gallus gallus
Database: miRDB v6.0
Method: targets predicted by MirTarget, scored from 50 to 100; a score above 80 is most likely real

Predicted targets, score 80 to 90 (282):
ZNF804B, DCAF7, TRPV2, TVP23B, ACOD1, CEP135, GPATCH11, HCCS, GUCY1A2, TBC1D32, BCR, MARK3, MOSPD2, PTAR1, DAPP1, ABI2, RTKN2, EMILIN3, POLDIP3, RAB3C, NMD3, BCLAF3, RECK, GRIK4, CRAMP1,
C3H1ORF115, MAP6, TSC22D1, AFF4, FUT9, CCDC117, GYG2, DOK7, CLCN4, NABP1, NOA1, MBP, COG7, TMEM144, DUSP27, STEAP4, CRMP1, NRXN1, HMGCS1, TMTC4, SLC30A10, MIER3, FGF6, TMEM237, TTC33,
RASGEF1C, MFAP3L, EXOC4, IKZF5, CUL4A, TMX3, LUC7L2, DMXL1, CD99L2, KCNS2, NSUN3, TMIE, SGK1, DSEL, TM9SF3, CYP2U1, MAFF, SPPL2C, SEC61A1, RIC3, ADAMTS12, RIC1, CADM2, ACER3, RNMT,
CREBRF, NUP214, CCDC93, ZDHHC23, AGMO, PCGF3, RFC1, LANCL3, TTC27, FBXW11, NOM1, NHS, SRPK1, PCYT1B, PTP4A1, COMMD10, NPAT, UNC5D, SPTLC1, CDYL2, NHLRC3, TMEM263, REEP3, LDB3, EEF1AKMT1,
USP40, TMEM132B, ZBTB20, ABHD10, RD3, KCTD5, TRIM23, TAMM41, PSEN2, PCDH20, STX2, NOX3, CYP51A1, FKBP14, SLC22A23, MRPL28, REEP2, SPRYD7, C1GALT1, TMEM182, UBE2V2, CHAF1B, VAMP1, SPDL1, PLPP3,
DGKE, STRN3, TSHZ2, BACE2, MLANA, IFT56, DNAJB4, TMEM65, KCNJ6, CD44, TCEB1, DYNC1I2, GPR63, SLC2A13, ATP6V1C1, MTMR12, IRAK4, DPH6, YME1L1, CAPNS2, TLL1, CCSER2, MOCS1, ZFAT, KLF12,
FAM117B, CYSLTR1, BORA, XKR6, SYT4, BBS9, PPAT, RRM1, SIX5, LOC121106448, JCAD, LRATD1, AvBD14, CYBRD1, UBA2, PTPN14, RDH11, NPR3, ICA1, KIF14, NTM, AGO4, RARRES1, NELFCD, SPOCK3,
POLQ, HOOK3, PSD3, RNF152, SPIN1L, NOP16, KLF9, HMGCR, RPS6KA2, MAP3K7, SLC12A7, NLGN1, JUP, RBM43, RPN2, XAF1, MACIR, MGAT3, DCUN1D4, B4GALT6, SYK, SEMA4D, ADGRG6, PCDH7, ARHGAP20,
NOL4L, HSD17B2, HMP19, SERAC1, ADAM10, NFATC2, GALNT5, PIP4K2A, GPSM2, MYO16, PURA, NGLY1, GNA13, RAB21, CCDC13, B3GNT7, ELL2, MTX3, LOXL1, ZBTB18, TSEN2, AvBD8, SLC16A12, SRI, SLMAP,
RNF38, LGI2, SYT9, ERCC6, C17orf75, WNT11, WDR62, PPARA, CLUL1, CBP2G1, DCAF17, CDPF1, ERO1B, ADCY2, LPCAT1, ACTR3B, CHRNA5, EIF2D, ACAA2, SENP7, SLC39A13, TJAP1, MAGI1, DYNLT1, LOC101750509,
LYPLA1, TAPT1, KAZN, CDK8, XKR4, WFIKKN2, METTL22, POP4, SCFD2, CSGALNACT1, MARVELD2, PLET1, COPS7B, PLEKHO2, NME5, BMF, GABRA4, RAB33B, SYNCRIP, SEC16A, CNBP, ZNRF2, SLITRK6, KDELC2, KYNU,
RALA, CHD9, RPAP2, OSBPL6, CHPT1, U2AF1, KIF20A

Predicted targets, score 90 to 100 (184):
CRBN, CAT, RGS12, SLC35E1, KCNA6, EFCC1, TRAM2, AKT3, RNF11, HMG20A, RORA, LTN1, LRAT, HINT3, URM1, LRRC8C, ANO1, LSM11, ASB2, RGS7, NEXN, MYT1, SEMA5B, SKIL, STON2,
CPSF6, ZNF367, ELAPOR2, FRS2, DENND4C, PARK2, ZDHHC2, ASRGL1, CEP97, NTRK2, IBTK, STAG1, LRRN3, DARS, FAM155A, SOS1, TBC1D23, CNTN5, NPEPL1, RUNX1T1, LOC418667, STXBP4, SLC35F5, PLA2G4F, TFCP2L1,
KCNT2, GFRAL, GJD4, FGL2, TMEM67, SACK1B, LARP4, ZFR2, TLCD4, COL19A1, ZNF516, MCUR1, UCHL5, PRKAA2, LOC428250, GPC4, DCP1B, ISPD, ADRA1A, GCNT1, PDLIM3, RBM33, TCP11X2, NUP153, ANGEL1,
CDK17, NELFA, VSX1, SYNE3, NIPA1, GAS7, GAPVD1, QSER1, TUBB2A, DDRGK1, TMEM106B, ADRA2C, TSTD2, INPP4B, NRG3, NR2C2, SIM1, QKI, PIK3R3, FST, PXDN, TP53I3, RASA3, RAB3B, DPH3P1,
RRAS, TRMT61A, CA12, HS3ST1, HDAC9, SLC22A15, GAK, SENP5, ALDH6A1, KCNS3, BAG1, ETNK1, RBMS1, TMEM33, LYPD6B, KDM7A, BICD1, KIAA1328, ZDHHC21, ADNP, TNFAIP1, HIVEP1, TXNDC11, IDS, PCDH9,
MAPRE2, ANAPC10, MTMR2, PPM1B, HLCS, CCNT2, ITIH3, MATCAP2, CELF4, MMP16, LNPEP, ZBTB41, NAALADL2, DSG4, ARHGAP15, PLCL1, SOAT1, MFSD4B, TMEM37, C2H9ORF30, FBXO25, ZNF618, PUM2, C7orf57, AMZ2,
TASOR, CCDC88A, CFLAR, FAM126B, CNOT2, COL11A1, PIK3R1, SNAP23, DCP1A, C12orf4, YOD1, RAB11A, MTSS1, RUNDC3B, BNC1, ASXL3, SLC39A9, ZFHX4, ADGRD2, VSTM2A, KCNJ15, SRP54, BCOR, COL12A1, SLC38A11,
METAP1, CCSER1, RAB39A, HKDC1, OTOGL, C5orf24, HEBP1, SLC16A14, BATF3

Transcript models since retired from RefSeq, score 80 or more (289):
NM_204907, XM_015281900, XM_015291480, XM_015292491, XM_004943030, XM_015282771, XM_419777, XM_015285649, XM_015288398, XM_004937731, XM_015288097, XM_015291481, XM_015287395, XM_015282693, XM_015284239, XM_015287564, XM_015284535, XM_015280140, XM_015296201, XM_015282612, XM_015300303, XM_015280885, XM_015283946, XM_015292693, XM_015284080,
XM_004949600, XM_015281423, XM_015284620, XM_015295324, XM_015284623, XM_015293020, XM_015300547, XM_015293054, XM_015284621, XM_426211, XM_421333, XM_015280196, XM_015283805, XM_004937311, XM_015284941, XM_015280485, XM_015293034, XM_015279396, XM_015289068, XM_015301374, XM_015288799, XM_015287398, XM_015284622, XM_015293033, XM_004939917,
XM_015293025, XM_015287984, XM_015284534, XM_004938815, XM_015293037, XM_015300294, XM_015287013, XM_015293204, XM_004941945, XM_015292961, XM_015282770, XM_015285648, XM_015293035, XM_004937284, XM_015287855, XM_015279361, XM_015293022, XM_015291728, XM_015284806, XM_015298103, XM_015296202, XM_015299022, XM_015277237, XM_015293823, XM_004946813,
XM_004937725, XM_015277581, XM_015281839, XM_015293597, XM_015289468, XM_417853, XM_004937069, XM_015280479, XM_015293396, XM_015287981, XM_015284266, XM_015287355, XM_015299023, XM_015291475, XM_015290629, XM_015291479, XM_015287974, XM_015285073, XM_015294063, XM_015281244, XM_015300310, XM_015291476, XM_015284937, XM_015291259, XM_015281320,
XM_015294779, XM_015277301, XM_015291652, XM_015281398, XM_015287983, XM_015287760, XM_015280105, XM_015289425, XM_015286508, XM_015295220, XM_015284939, XM_015300318, XM_015296358, XM_004940505, XM_015281950, XM_015280483, XM_015296083, XM_004935649, XM_015279889, XM_015275131, XM_015273242, XM_015276104, XM_015285386, XM_015287560, XM_015291483,
XM_015278887, XM_015287966, XM_015282776, XM_015289456, XM_004942662, XM_015287987, XM_015300130, XM_015282470, XM_015279399, XM_015275303, XM_015281898, XM_015292957, XM_015277834, XM_015284967, XM_015282589, XM_015293036, XM_015284730, XM_015283778, XM_015293028, XM_015287963, XM_015292960, XM_015289626, XM_015293030, XM_015291477, XM_015291659,
XM_015286389, XM_015284267, XM_015289465, XM_004943028, XM_004938814, XM_004942813, XM_015280233, XM_015284940, XM_015291656, XM_003643054, XM_004946814, XM_001234200, XM_004949386, XM_015285651, XM_015280708, XM_015292692, XM_015291658, XM_015284942, XM_015284794, XM_015291653, XM_004940510, XM_015281955, XM_015289942, XM_015299020, XM_015293595,
XM_015282611, XM_015293027, XM_015279397, XM_015287982, XM_015280478, XM_004943237, XM_004937283, XM_003642990, XM_004937722, XM_015284971, XM_015289467, XM_015278214, XM_004938271, XM_015284966, XM_015297109, XM_015288813, XM_015281232, XM_015295215, XM_015293026, XM_015285922, XM_015277314, XM_015279343, XM_004944264, XM_015289655, XM_015284547,
XM_015299021, XM_015273238, XM_015282613, XM_015300112, XM_015299470, XM_015284265, XM_015293018, XM_015284959, XM_015296671, XM_015287608, XM_015287988, XM_015280621, XM_015275154, XM_015285097, XM_015293032, XM_015291478, XM_015277316, XM_004947264, XM_015292386, XM_015292379, XM_004940501, XM_015291482, XM_004940506, XM_015279875, XM_015281426,
XM_004940450, XM_015281951, XM_015283865, XM_004942982, XM_015284965, XM_015283290, XM_004936544, XM_015287565, XM_421367, XM_015293038, XM_015289938, XM_015281392, XM_015286163, XM_015277315, XM_015293039, XM_015281424, XM_015283295, XM_015287990, XM_015291495, XM_015291474, XM_015278046, XM_015288794, XM_415922, XM_015274672, XM_015294530,
XM_015282469, XM_015291472, XM_015283110, XM_015287969, XM_015284938, XM_015278888, XM_015293053, XM_015287016, XM_015282590, XM_015291515, XM_015281954, XM_015278889, XM_015289832, XM_015279350, XM_015291484, XM_015299362, XM_015293019, XM_004937723, XM_015292959, XM_015283984, XM_422156, XM_015284964, XM_004935648, XM_015283859, XM_015291654,
XM_004935336, XM_004940502, XM_004940500, XM_015289072, XM_015290507, XM_015281427, XM_015288805, XM_015297124, XM_015287631, XM_015293023, XM_015293052, XM_015279646, XM_004941881, XM_015296484
